Organism: Homo sapiens
Source: Harmonizome dataset CCLE Cell Line Proteomics
Set type: cell line
Association: gene-cell line associations by differential expression of genes across cell lines
Measurement: protein expression by mass spectrometry

Genes (337):
DNAAF10, INPP4A, MINDY3, NT5C3A, BACH2, WDR13, ARHGEF11, NAV1, MMAB, BTBD1, TRIM2, SDCCAG8, ITPRIPL2, ENO2, PITPNB, CAPN2, PRKCZ, A1CF, CTDSP1, LMTK2, TNS4, ABCC2, USP39, VPS37B, CRLF3,
DENND4C, NAXD, EPHB4, EXPH5, ZNF654, PSME3IP1, FAF1, NAV2, FAT4, ERCC4, NCKIPSD, DDX17, TUT7, LMAN2, ALKBH4, EREG, GPX3, NOC3L, PPIA, PEX19, UPP1, GIT1, CENPE, CDK12, MED18,
SLC27A3, CDH2, PRKCSH, ZNF768, HES1, POLR2F, ACSL3, HAT1, PLEKHG3, RRM2B, CANX, CENPL, EPB41L1, CNP, NDUFB3, LARP1, NBEAL2, IRF9, NELFE, MTR, FNDC3A, ABHD10, GPN3, CTAGE15, PITHD1,
CSDE1, GAN, CPEB3, CASP2, HSP90AA1, RAB3D, RNF113A, SYBU, MAPK3, FMNL3, PRPF40A, APIP, HOMER3, ATAD5, AGPAT3, RPS15, RXRG, RPS19, CDCA5, TAOK2, ARHGEF16, RPL10A, PYCR2, GAB1, PDPK1,
PCK2, TLN1, PARP10, ACD, UBE2T, MKRN1, KDM3B, AZGP1, DSTN, SLIRP, MRGBP, IRS2, KCTD12, USE1, DDB2, SH3BGRL, ARHGAP17, RPL17, ARIH1, NFKBIE, ADGRG1, ADGRF1, EIF4ENIF1, MTMR2, SLC31A1,
TRIM28, OCLN, ARHGAP18, WDFY1, DHFR, LGALS9C, NDE1, PHAX, YTHDC2, ZNF428, ELL2, DENR, OSBP, MED30, CUEDC1, PRKAR1B, TMCC3, POP5, MYORG, RFC1, MTHFD1, MLPH, KCTD13, FTSJ1, KIF4B,
INPP5A, ACO2, RIMOC1, DXO, ELOVL1, ID1, SOS1, ABCF2, CPSF2, H2BC11, SDR16C5, ARCN1, DCPH1, PRMT6, BOD1L1, CDK16, AARSD1, SLC17A5, NUSAP1, SNX25, CLN8, HIRIP3, POLL, IRGQ, CRTC1,
CMTM6, DDX59, ATP5MF-PTCD1, SPRED2, SPTBN1, EIF2AK4, VDAC1, ALG14, ERP44, TIPIN, FERRY3, PHF8, ALG13, DDX46, NARS1, C1orf174, SYT1, FOXRED2, RBM10, NDUFA9, ZXDC, DARS2, FAM169A, BRAP, DNM1L,
HDAC1, UBR4, ITFG1, ETFA, UBR7, EIF1AD, METTL14, ATXN1L, FAM20B, PSMD1, VPS54, KIF2C, JPH2, NPC1, CYB561A3, MYO1D, TPD52L1, SSH1, NOTCH2, FLT4, KIF7, CAPZB, DUSP11, PDRG1, ING4,
CALD1, ESRRA, ADPRS, SORBS3, ZDHHC2, NAT1, ADAP1, RPS9, ASCC2, SENP7, TICRR, WDR19, PCYT1A, GNPDA1, HNRNPH3, SKIL, TOP1, SCN11A, FASTKD5, ARFRP1, CST6, SEPTIN5, SLC29A1, SUN1, RNF5,
SBF1, SP2, AUP1, NCOA3, PML, ZNF280C, IFT81, SERPINB8, NDC1, HAUS4, ARHGAP23, ELAC2, CUL5, LRRC41, ANO6, HLA-B, METTL8, CWF19L1, TANK, TRAK2, SARS2, HERC1, JAK1, MLLT10, KLHL22,
TMEM134, ARMC1, RFX1, BCAS1, SNX24, SMARCA5, SPAST, SNX4, PRPF3, COMT, MED12, HDAC6, UBXN7, ABCD3, ATP6V1B1, KAT7, CIP2A, KPNA3, MKI67, PYM1, HTATSF1, TPM2, BORCS6, PELO, PDCL3,
TRMU, CDH13, GIPC1, DUSP12, NOMO2, CALM2, LGALS9, SEPTIN2, PSMA7, COX7C, LDLRAP1, SSU72, PLEC, MSH2, PIK3R2, DOCK10, MTCL2, CAB39, SHPK, DIP2B, KHK, PEX16, EHD3, GSK3A, NUF2,
TOM1L2, RCC1, USP13, MAPK1, ENPP4, KRT6A, MRPL42, DAZAP1, MOB1B, PDCD7, TRIOBP, DCTN6

Gene set: NCIH838_LUNG
Lung Adenocarcinoma cell line (Cancer Cell Line Encyclopedia)
Link: https://depmap.org/portal/cell_line/NCIH838_LUNG
